# small RNA germline expression variant

Organism: Caenorhabditis elegans
Source: WormBase phenotype annotations

Animals exhibit variations from controls in the expression, biogenesis, processing, or stability of any class of small RNA species in the germline. Small RNAs include microRNAs (miRNAs), tiny noncoding RNAs (tncRNAs), cluster of small X-chromosome derived RNAs (X cluster), and endogenous short interfering RNA (endo-siRNAs).

Genes whose perturbation gives this phenotype (1):
- drh-3 (Helicase ATP-binding domain-containing protein): (allele) WBPaper00027057; (allele) WBPaper00035262

Identifier: WBPhenotype:0002146
Parent terms: is a RNA expression variant
